Organism: Rattus norvegicus
Source: Gene Ontology annotations
Aspect: molecular function
Evidence codes: IBA biological aspect of ancestor; IDA direct assay; IEA electronic annotation; ISO sequence orthology

Genes annotated directly (1):
- Gipr: enables, IDA PMID:8958204; IEA; IBA; ISO

GO term: gastric inhibitory peptide receptor activity
Combining with gastric inhibitory peptide (GIP) and transmitting the signal across the membrane to activate an associated G-protein.
Identifier: GO:0016519
Synonyms: GIP receptor activity; glucose-dependent insulinotropic polypeptide receptor activity
Parent terms: is a G protein-coupled receptor activity
